PMC4989114 F1
Homo sapiens, Enrichr library PFOCR Pathways 2023

Study: PMC4989114
Set type: genes read from a pathway figure of a published paper
Resource: https://pfocr.wikipathways.org/

Genes (9):
ADH4 ALDH8A1 BCO1 RDH10 RDH16 RDH16F2 RDH19 RDH5 RDH9
